# ZIC3 (Zic family zinc finger 3)

Organism: Homo sapiens
Source: ChEA3 tissue library, cervix
Content: genes co-expressed with the factor in samples of this tissue

Co-expressed genes (300):
AC005943.2, HLA-U, NTS, HCG4B, FGF17, HHLA1, NUS1P1, WIZ, AC234582.1, WFDC10B, SYDE1, RP11-599J14.2, AL109927.1, MMP23B, FTH1, ZNF395, FHL3, AC004057.1, NLRP9, FOLR1, GNMT, COL4A6, IL33R, DPY19L2P5, C13orf42,
SLC44A3-AS1, BANF1P2, AC005777.3, ALX1, RP11-242D8.3, CH507-42P11.2, CFB, LOXL2, RP11-565P22.6, BORCS8-MEF2B, CTD-2318O12.1, KIAA0319, AC005077.14, NXPE2, GAGE2E, FOXF2, UBQLN4, PIGT, LRRK1, RPL23AP42, C8orf58, PLP2, RP11-212D19.4, RELA, SAMD1,
RHOT1P1, RNF208, CA9, TEKTIP1, SEZ6L2, MRGPRD, HES3, RASGEF1C, ITGA5, RPS28P7, MUC13, IFITM10, TMEM221, RPL13AP20, SRMS, CHERP, EEF2, IER3, PRKAR1B, CTD-2545M3.6, ABHD17C, KCND1, SBK3, RPL28, FOXC1,
IZUMO4, MAGEA8, UROC1, ALDOA, TMEM158, GRB10, EPS8L3, C1orf226, C11orf24, RPS2P5, RP5-1087E8.2, CTD-2135J3.4, RP11-274B21.4, OR7E7P, CIZ1, TSC22D4, TCF3, PANX2, ELK1, TPBG, MUC2, GPRC5A, EGLN3, GABRP, UBQLN4P1,
SLC38A5, PPP6R1, CGA, AC234582.2, ASPDH, TTC24, PSMD4P1, SNX33, PHETA1, RP11-22B23.2, DLGAP3, CPNE9, UBASH3A, TMEM47, ZDHHC9, GPR142, POM121C, ODAM, CP, PFKFB4, CKS1BP3, AC006449.1, AC006449.2, ZFPL1, TBC1D3C,
SCAMP2, ZNF358, HYI, PPP1R3G, GABRR2, PLEKHA6, RP11-396M11.1, HSPD1P16, APEX2, MYO1G, SLPI, HLX, SAMD10, MEF2D, AC005154.8, PAGE2B, CARD6, TNNT1, BTBD2, SF3A2, SOWAHC, ZBTB12, RPS4XP3, CREB3L3, MSLNL,
SERPINF2, AKAP12, CSPG5, SLC9A2, LY6K, PDE2A, ZNF784, ARID3C, CCDC86, ZNF865, LLNLR-304A6.2, KMT5AP1, PTPRR, CLDN9, CDK5R2, PRSS41, FXYD4, RP11-551L14.7, NOL3, WBP1LP2, ABCG1, CA5BP1, MUC1, TPSP2, CACNG6,
HK2, PPAN-P2RY11, ABCC3, PTPRH, ANKRD24, AC006548.19, SETD1A, SYVN1, AGPAT2, PLIN3, SLC39A6, CDC37, CRTC1, VEGFB, ZYX, PRKCSH, MEGF6, ENO2, OSBP2, CALB1, AC010184.1, PAQR5, ZNF768, SLC41A1, APOC3,
MCRIP2P1, ARAF, AC018641.7, BMP6, SPINDOC, PGLS, SGTA, RPS2, TMEM164, RARA, GIT1, HOXC10, IRGC, FAM90A25P, TNFRSF1A, GDI1, F8A1, CCDC110, TRIM74, PRR14, LRP5, IRAK1, ATF5, TRIM40, RP11-113K21.3,
SPMIP3, MATK, RAVER1, RP11-494O16.3, ZNF653, EPN1, TFE3, C1QL1, KIAA2013, AC018696.1, OPTC, RCOR2, FNDC8, CCDC166, FBRSL1, NFKBIL1, ATXN2L, C10orf90, GATA2, KLF5, WASH7P, TMEM45B, FXYD5, SLC5A11, RP11-242D8.2,
HLA-K, RHOF, AF196972.4, RP11-229P13.27, CYSRT1, GAA, KDM3A, H2AB3, PLD3, ADGRE5, GRK5, RP11-393K19.1, GARIN5A, RP11-432M8.8, MGAT4B, ELF4, FA2H, IGFBP3, SLC19A1, HSFX1, POM121, RPL13P12, RAC1, CLU, KRTAP5-1,
GRK1, LDLRAD3, ADM, RUSF1, RPL29, DEPDC7, PSCA, CRTC2, GARIN1A, FOXO4, SEMA4B, NID2, MBD6, SLX9, LTBP4, RAB40C, RP13-254B10.1, CFAP161, OTUD5, PATL1, MAP1S, MED12, WIPI2, SF1, NDRG1
